normal cell cycle regulation during cellular response to hydroxyurea
Schizosaccharomyces pombe, PomBase single-locus phenotype annotations

A cellular response phenotype observed in the vegetative growth phase of the life cycle in which the regulation of the mitotic cell cycle in response to hydroxyurea is normal (i.e. indistinguishable from wild type). Normally, cell cycle progression is slowed or arrested transiently following exposure to hydroxyurea.

Identifier: FYPO:0001929
Synonyms: normal cell cycle regulation during cellular response to HU; normal cell cycle regulation during cellular response to hydroxyurea during vegetative growth; normal cell cycle regulation in response to hydroxyurea; normal mitotic cell cycle regulation during cellular response to hydroxyurea
Parent terms: is a normal cellular response to hydroxyurea; is a normal regulation of mitotic cell cycle
Child terms with annotated genes: normal S-phase DNA damage checkpoint during cellular response to hydroxyurea (2)

Genes whose perturbation gives this phenotype (23):
- rad50 (DNA repair protein Rad50): rad50delta (deletion, Flow cytometry data) PMID:11726502
- cds1 (replication checkpoint kinase cds1): cds1delta (deletion, microscopy) PMID:17189249; cds1delta (deletion, gel electrophoresis) PMID:11988741; cds1delta (deletion, microscopy) PMID:11715017; 1 more
- tel2 (TTT co-chaperone complex LRR repeat subunit Tel2): tel2+ (wild_type, Knockdown, microscopy) PMID:17189249
- mik1 (M phase inhibitor protein kinase Mik1): mik1delta (deletion, microscopy) PMID:1706223
- bir1 (survivin Bir1): cut17-275 (amino_acid_mutation, Not assayed or wild type, Flow cytometry data) PMID:11554922
- rad51 (RecA family recombinase RAD51): rad51delta (deletion, Flow cytometry data) PMID:18180284
- swi1 (replication fork protection complex subunit Swi1): swi1delta (deletion, microscopy) PMID:15367656
- rad52 (DNA recombination mediator Rad52 (previously Rad22)): rad52delta (deletion, Flow cytometry data) PMID:18180284
- swi3 (replication fork protection complex subunit Swi3): swi3delta (deletion, microscopy) PMID:15367656
- cdr1 (serine/threonine protein kinase (NIM1 family) Cdr1/Nim1): cdr1-76 (unknown, Not assayed or wild type, microscopy) PMID:1549179
- rqh1 (RecQ type DNA helicase Rqh1): rqh1delta (deletion, Flow cytometry data) PMID:9184215; rqh1delta (deletion, cell growth assay) PMID:9184215
- chk1 (protein kinase Chk1): chk1delta (deletion, microscopy) PMID:17189249; chk1delta (deletion, microscopy) PMID:11715017; chk1delta (deletion, microscopy) PMID:14585996
- ssb1 (DNA replication factor A subunit Ssb1): rad11-D223Y (amino_acid_mutation, Not assayed or wild type, microscopy) PMID:14654689
- crb2 (DNA repair protein): crb2-1 (nucleotide_mutation, Not assayed or wild type, microscopy) PMID:9928931; rhp9-64 (unknown, Not assayed or wild type, microscopy) PMID:9153313; crb2delta (deletion, microscopy) PMID:9928931; 1 more
- rad9 (checkpoint clamp complex protein Rad9): rad9-S1 (amino_acid_mutation, Not assayed or wild type, microscopy) PMID:11058134; rad9-S2 (amino_acid_mutation, Not assayed or wild type, microscopy) PMID:11058134; rad9-S3 (partial_amino_acid_deletion, Not assayed or wild type, microscopy) PMID:11058134
- mrc1 (claspin): mrc1-6A (amino_acid_mutation, Not assayed or wild type, microscopy) PMID:14585996
- pcn1 (DNA polymerase delta processivity factor): pcn1delta (deletion, Flow cytometry data) PMID:8537450
- cid13 (cytoplasmic poly(A) polymerase Cid13): cid13delta (deletion, microscopy) PMID:12062100
- pfh1 (DNA repair and recombination protein): pfh1-R20 (nucleotide_mutation, Not assayed or wild type, microscopy) PMID:12409464; pfh1-R23 (nucleotide_mutation, Not assayed or wild type, microscopy) PMID:12409464
- wee1 (protein kinase Wee1): wee1-50 (amino_acid_mutation, Not assayed or wild type, microscopy) PMID:1549179
- mcm4 (MCM DNA helicase complex subunit Mcm4): cdc21-M68 (unknown, Not assayed or wild type, Flow cytometry data) PMID:18180284
- cdc2 (cyclin-dependent protein kinase Cdk1/Cdc2): cdc2-DL45 (amino_acid_mutation, Overexpression, microscopy) PMID:7774573
- cdr2 (serine/threonine protein kinase Cdr2): cdr2-96 (unknown, Not assayed or wild type, microscopy) PMID:1549179

Further genes annotated to more specific terms (2):
- dma1 (mitotic spindle checkpoint ubiquitin ligase Dma1)
- rad17 (RFC-like checkpoint protein Rad17)
